microRNA set: Nlrc5
Species: Mus musculus
Database: miEAA, TransmiR Transcription factors precursor

microRNAs (4):
- mmu-mir-101c
- mmu-mir-128-1
- mmu-mir-7046
- mmu-mir-7237
